Organism: Homo sapiens
Source: Orphanet rare diseases and associated genes

Associated genes (4):
- FKTN (fukutin): disease-causing germline mutation(s), PMID:21397493
- CRPPA (CDP-L-ribitol pyrophosphorylase A): disease-causing germline mutation(s) (loss of function), PMID:23288328
- POMT1 (protein O-mannosyltransferase 1): disease-causing germline mutation(s), PMID:21397493
- FKRP (fukutin related protein): disease-causing germline mutation(s), PMID:21397493

Disease: Congenital muscular dystrophy without intellectual disability
A rare, genetic, congenital muscular dystrophy due to dystroglycanopathy characterized by a wide phenotypic spectrum which includes hypotonia and muscular weakness present at birth or early infancy, delayed or arrested motor development, and normal intellectual abilities with normal (or only mild abnormalities) neuroimaging studies. Feeding difficulties, joint and spinal deformities, and respiratory insufficiency may be associated. Decreased alpha-dystroglycan on immunohistochemical muscle staining and elevated serum creatine kinase are observed.
Identifier: ORPHA:370980
Parent terms: is a Disorder of O-mannosylglycan synthesis; is a Congenital disorder of glycosylation with neurological involvement; is a Congenital muscular dystrophy due to dystroglycanopathy
